microRNA set: positive regulation of cellular defense response (GO:0010186)
Species: Homo sapiens
Database: miEAA, GO Annotations indirect mature

microRNAs (1):
- hsa-miR-335-5p
